Organism: Gallus gallus
Source: miRDB v6.0
Method: targets predicted by MirTarget, scored from 50 to 100; a score above 80 is most likely real

Predicted targets, score 80 to 90 (74):
ABL2 ADAMTS6 ADCY1 ADPGK ANGPT4 ARK2N ARL10 ARSJ B3GNT4 BBS5 BORCS5 BST1 CAMK1D CAPN1 CCDC166 CCDC80 CDRT1 CMC4 COL8A1 COMMD10 CPSF6 DFFA DIO2 DIRAS2 DPYD
ELP6 FLT3 FRK GALNT15 GDNF GINS3 GJC2 GLP2R GPR12 GPR19 HECTD1 HECW2 HHEX HIKESHI HOMER1 HSBP1 IQSEC1 JADE2 KCNJ5 KCNQ2 MALSU1 MC3R NR6A1 PDZRN4 PLAGL2
PLEKHD1 POLE4 POPDC3 PSKH1 RASD2 RBM15 RIT2 RPTOR SACK1B SDK1 SERP1 SLC24A3 SLC25A37 SLITRK6 SOUL SRSF3 TACR3 TAPT1 TMEM229B TP53INP1 TUBE1 UBTD2 VPS54 ZDHHC12

Predicted targets, score 90 to 100 (37):
ADAMTS5, ALDH9A1, ANKLE2, ATAD2, BAIAP2L1, BEND2, BEND4, CAND2, CAT, CCDC173, CMYA5, DDHD2, GPR135, GPR146, GUCY1A2, HEY2, KLF12, KRIT1, LYPD6, MMP27, NFASC, NFS1, PCDH9, PRKDC, PTGS1,
RAD51B, RWDD1, SCAMP1, SERPINB6, SGCB, SMARCE1, SSR1, SYT9, UHRF2, UNC5D, YWHAE, ZBTB20

Transcript models since retired from RefSeq, score 80 or more (81):
- NM_001012585
- XM_003641130
- XM_004935493
- XM_004935494
- XM_004939910
- XM_004939911
- XM_004940143
- XM_004947099
- XM_004947100
- XM_004947102
- XM_004949251
- XM_015277531
- XM_015277532
- XM_015279578
- XM_015280621
- XM_015280837
- XM_015280842
- XM_015281763
- XM_015282170
- XM_015282881
- XM_015282882
- XM_015282883
- XM_015282884
- XM_015282885
- XM_015282886
- XM_015282887
- XM_015282888
- XM_015282889
- XM_015282890
- XM_015282891
- XM_015282892
- XM_015283089
- XM_015283320
- XM_015283324
- XM_015283334
- XM_015285251
- XM_015285252
- XM_015285253
- XM_015285438
- XM_015285439
- XM_015287325
- XM_015287331
- XM_015287332
- XM_015287333
- XM_015287334
- XM_015287588
- XM_015287608
- XM_015287696
- XM_015289489
- XM_015289870
- XM_015289871
- XM_015290743
- XM_015291385
- XM_015292070
- XM_015292274
- XM_015293332
- XM_015294155
- XM_015294156
- XM_015296458
- XM_015296635
- XM_015296636
- XM_015296637
- XM_015296639
- XM_015297420
- XM_015297488
- XM_015297491
- XM_015298904
- XM_015298905
- XM_015298907
- XM_015298908
- XM_015298909
- XM_015298910
- XM_015298911
- XM_015298912
- XM_015300049
- XM_015300050
- XM_015300937
- XM_417326
- XM_418290
- XM_419584
- XM_421181

microRNA: gga-miR-6554-3p
